Organism: Homo sapiens
Source: HGNC gene groups

Members (8):
TNS3, DNAJC6, TPTE2, PTEN, GAK, TPTE, TNS2, TNS1

Gene group: C2 tensin-type domain containing
Identifier: HGNC group 837
Parent terms: subgroup of C2 domain containing
